# Crystal violet

Organism: Homo sapiens
Source: DSigDB
Evidence: PubChem bioassay activity

Targets (21):
- AHR (aryl hydrocarbon receptor): Potency 2.4213 uM; AhR Potency (uM) 2.7306 uM
- AR (androgen receptor): Ratio Potency (uM) 0.290282 uM; Potency 0.3467 uM; Potency 0.8591 uM; Potency 0.8635 uM
- BLM (BLM RecQ like helicase): Potency 22.3872 uM
- CYP19A1 (cytochrome P450 family 19 subfamily A member 1): Potency 0.6082 uM; Potency 0.8635 uM; Potency 2.9849 uM
- CYP3A4 (cytochrome P450 family 3 subfamily A member 4): Potency 10.0 uM
- ESR1 (estrogen receptor 1): Ratio Potency (uM) 0.297324 uM; Potency 2.4213 uM; ER Potency (uM) 2.8777 uM; Potency 3.0748 uM
- GAPDH (glyceraldehyde-3-phosphate dehydrogenase)
- GBA1 (glucosylceramidase beta 1): Potency 3.1623 uM
- HSPB1 (heat shock protein family B (small) member 1): Ratio Potency (uM) 5.4941 uM; Ratio Potency (uM) 12.5864 uM; Ratio Potency (uM) 13.2176 uM
- KCNH2 (potassium voltage-gated channel subfamily H member 2): Potency 12.5893 uM
- MAPK1 (mitogen-activated protein kinase 1): Potency 1.9953 uM; Potency 10.0 uM; Potency 12.5893 uM
- MAPT (microtubule associated protein tau): Potency 0.18 uM; 2nd Test Concentration 0.72 uM; Potency 5.0119 uM; Potency 15.8489 uM
- NFE2L2 (NFE2 like bZIP transcription factor 2): Ratio Potency (uM) 2.00875 uM
- NR1H4 (nuclear receptor subfamily 1 group H member 4): Potency 16.7842 uM
- PPARG (peroxisome proliferator activated receptor gamma): Ratio Potency (uM) 8.48517 uM; Potency 8.4852 uM; Ratio Potency (uM) 10.9099 uM; Ratio Potency (uM) 10.9622 uM
- SNCA (synuclein alpha): Potency 0.151461 uM
- TDP1 (tyrosyl-DNA phosphodiesterase 1): Potency 0.2311 uM; Potency 0.2661 uM; Potency 0.5174 uM
- THRB (thyroid hormone receptor beta): Potency 28.1838 uM; Potency 100.0 uM
- USP1 (ubiquitin specific peptidase 1): Potency 19.9526 uM; Potency 22.3872 uM
- USP2 (ubiquitin specific peptidase 2): Potency 10.0 uM
- VDR (vitamin D receptor): Potency 31.6228 uM; Potency 39.8107 uM
